Organism: Homo sapiens
Source: Harmonizome dataset Pathway Commons Protein-Protein Interactions
Set type: interacting protein
Association: protein-protein associations from low-throughput or high-throughput protein-protein interaction data
Measurement: association by data aggregation

Genes (8):
- DDX3X (DEAD-box helicase 3 X-linked)
- GMNN (geminin DNA replication inhibitor)
- HTRA1 (HtrA serine peptidase 1)
- IMPDH2 (inosine monophosphate dehydrogenase 2)
- LAMP2 (lysosome associated membrane protein 2)
- SUMO4 (small ubiquitin like modifier 4)
- UBC (ubiquitin C)
- XRCC6 (X-ray repair cross complementing 6)

Gene set: IMPDH1
IMP (inosine 5'-monophosphate) dehydrogenase 1. The protein encoded by this gene acts as a homotetramer to regulate cell growth. The encoded protein is an enzyme that catalyzes the synthesis of xanthine monophosphate (XMP) from inosine-5'-monophosphate (IMP). This is the rate-limiting step in the de novo synthesis of guanine nucleotides. Defects in this gene are a cause of retinitis pigmentosa type 10 (RP10). Several transcript variants encoding different isoforms have been found for this gene. [provided by RefSeq, Dec 2008] (NCBI Entrez Gene Database, 3614)
Link: http://www.ncbi.nlm.nih.gov/gene/3614
